Organism: Xenopus tropicalis
Source: Gene Ontology annotations
Aspect: biological process
Evidence codes: IBA biological aspect of ancestor; IEA electronic annotation

Genes annotated directly (3):
- pnpla3 (patatin like phospholipase domain containing 3): acts upstream of or within, IEA
- abhd5 (abhydrolase domain containing 5): involved in, IBA
- pnpla2 (patatin like phospholipase domain containing 2): acts upstream of or within, IEA

GO term: positive regulation of triglyceride catabolic process
Any process that increases the frequency, rate, or extent of the chemical reactions and pathways resulting in the breakdown of triglyceride.
Identifier: GO:0010898
Synonyms: positive regulation of triacylglycerol catabolic process
Parent terms: is a regulation of triglyceride catabolic process; is a positive regulation of lipid catabolic process; is a positive regulation of triglyceride metabolic process
Regulates: positively regulates triglyceride catabolic process
